GO term: regulation of establishment of cell polarity
Species: Bos taurus
Database: Gene Ontology annotations
Description: Any process that modulates the frequency, rate or extent of establishment of cell polarity.
Identifier: GO:2000114
Synonyms: regulation of cell polarization
Parent terms: is a regulation of establishment or maintenance of cell polarity
Regulates: regulates establishment of cell polarity
Child terms with annotated genes: regulation of establishment of T cell polarity (4)
Aspect: biological process
Evidence codes: IBA biological aspect of ancestor; IEA electronic annotation; ISS sequence or structural similarity

Genes annotated directly (7):
- ARFGEF1 (ADP ribosylation factor guanine nucleotide exchange factor 1): involved in, IEA; ISS
- CDH5 (cadherin 5): involved in, IEA; ISS
- CYRIB (CYFIP related Rac1 interactor B): involved in, ISS
- KRIT1 (KRIT1 ankyrin repeat containing): involved in, IEA; ISS; IBA
- RACK1 (receptor for activated C kinase 1): involved in, ISS
- RAP1B (RAP1B, member of RAS oncogene family): involved in, ISS; IEA
- RIPOR2 (RHO family interacting cell polarization regulator 2): involved in, ISS

Genes annotated directly: involved in, IEA (4):
KIF20B KANK1 PLEKHG3 SHTN1

Further genes annotated to more specific terms (3):
ABL1, DOCK8, GSN
